H3K9me3_H9
Homo sapiens, Harmonizome dataset Roadmap Epigenomics Histone Modification Site Profiles

Set type: histone modification site profile
Association: gene-histone modification site profile associations by modification of histone near gene in cell or tissue
Measurement: histone DNA-binding by ChIP-seq

Genes (155):
SOWAHD, MIR4536-1, OR8U3, LDOC1, PSG7, ATP1B4, TEX13A, PGLYRP2, FAM3A, ITM2A, OR8K3, SNORD116-10, HRNR, OR7G3, UBE2QL1, H3-4, LOC100499194, ACTL8, FLJ36000, SNX16, LOC285593, MIR891A, ZNF674, OR5AS1, EGFL6,
MIR4743, TRIM4, TMEM35A, INTS6L, PCDHGA7, ZNF182, LOC441666, UPRT, RTL3, IL9R, DACH2, KRTAP10-8, MIR890, CDC27, ACTRT1, MIR508, ARHGEF6, XCR1, SNORD64, ESX1, DDX53, NPAP1, SLURP1, HNRNPH2, ZC4H2,
MIR1197, MC3R, RDH16, LILRA1, SNORA70, OR4K14, ZNF41, ZNF540, CYP2F1, MIR519B, SPACA5, SPANXN1, HAUS7, MIR218-2, NUDT10, PSG6, DHX40, NDUFA1, ZNF280D, KRTAP19-2, YIPF6, CMAHP, CACNA1F, DCAF8L1, OR14A16,
KLHL13, RFPL4A, RP2, ARMCX5, KIF2B, HTR1A, USP51, OTUD6A, LINC01559, MIR323A, TREX2, TKTL1, SH2D1A, ROCK1P1, HEPH, OR1J1, OR2G6, REM1, ARMCX5-GPRASP2, VCF2, LOC641746, SATL1, LOC401320, LOC146481, OR5D16,
FAAH2, GAGE10, CYP4F35P, CDIP1, HMGN5, DCAF12L1, GABRA3, FAH, TOMM22, PQBP1, BPIFA2, MCTS1, APPBP2, TEX28, VGLL1, CASP2, OR2T4, BRS3, TARM1, BEND2, OR4K17, LOC646214, CSF2RA, MIR891B, EIF4E,
POTEC, LCE1E, KLHL34, ZNF568, MKRN3, SSX5, OR4C6, HOXD10, CLEC9A, ZFYVE27, OR2L8, RLIM, TTC3P1, SNORD116-24, AKR1D1, CT55, PCDHGA11, PWAR5, NXF3, LAMP2, POTEG, CMA1, APEX2, PCDHGA1, PEG10,
DCAF4L2, CALCB, MIR500A, MAGEB6, MIR1468
